New Jersey polyomavirus-2013 large T antigen
Homo sapiens, Enrichr library Virus-Host PPI P-HIPSTer 2020

Set type: human proteins that interact, or are predicted to interact, with a virus or viral protein
Resource: http://phipster.org/

Genes (48):
RB1 RAD23B ATP6V0C YWHAG VCP ELAVL1 YWHAZ TP53 RBL2 YWHAE HSPA8 MSN VCAM1 BRCA1 TP63 ESR1 STAT3 PSMC5 GRB2 GRK2 EP300 TRIB3 SFN HSPA4 CTNNB1
CUL3 GSK3B CSNK2A1 YWHAH SYVN1 BAG3 VARS1 STAT1 PFAS FN1 YWHAB ATM HSPA5 PPP2R1B SRC PKM CDK2 RBL1 TP73 APP U2AF2 YWHAQ TK1
